GO term: inner dense plaque of desmosome
Species: Bos taurus
Database: Gene Ontology annotations
Description: The desmosomal part containing the C-termini of desmoplakins which interact with the keratin intermediate filaments, serving to tether the intermediate filaments to the plasma membrane.
Identifier: GO:0090637
Parent terms: is a cellular anatomical structure; part of desmosome
Aspect: cellular component
Evidence codes: ISS sequence or structural similarity

Genes annotated directly (1):
- ACTN1 (actinin alpha 1): located in, ISS
